Transcription factor: ZNF462 (zinc finger protein 462)
Species: Homo sapiens
Database: ChEA3 tissue library, fibroblast
Content: genes co-expressed with the factor in samples of this tissue

Co-expressed genes (300):
CHD7, POU2F1, ACVR2B, NR6A1, TET1, ESRP1, RASL11B, WNK3, CECR2, CCND2, ADD2, TRIM71, LIN28B, RP11-520B13.8, ALMS1, INPP5F, JMJD1C, STRBP, SALL4, NANOG, JARID2, IGF2BP1, USP44, FNBP1L, TRIM24,
GRID2, DGKK, FHIP1A, GRK3, KDM6A, NKAIN1, FAM169A, MDN1, ADGRV1, JADE1, HLA-DPB2, RP5-1155K23.4, SMARCC1, PHLPP1, PREX2, PLCH1, LRBA, PROM1, GABRB3, MED12L, FHDC1, RYR2, FZD3, KDM1A, TTC9,
P2RY1, PHF21B, L1TD1, CRIPTO, VWDE, CNOT1, RP11-255H23.2, PPP1R16B, SEMA6A, LIN28A, CCDC88C, ATF7IP, ZDHHC22, OR13K1P, SEPHS1, TDRP, LEMD1, CXADR, MTRNR2L8, MAP3K9, HTR7, BEND3, SORL1, CCDC141, RP11-78F17.3,
AIF1, AIF1L, ACACA, SALL2, ADCY2, CRIP3, CGNL1, RFX7, B3GALT5, H1-6, USP9X, GRHL2, NDUFB8P1, NSD1, ZNF423, FAM124A, PROKR1, RP11-313J2.1, GABRQ, BEND4, KLKB1, VASH2, FAR2P2, PRR14L, DUSP16,
RAPGEF5, CAMKV, ENTREP1, TJP1, STOX2, AFDN, PATJ, HLA-DPA3, JPH1, PRKX, PAIP2B, ZNF121, COBL, KDF1, LCK, HOOK1, ZNF532, ARFGEF3, TC2N, ZNF525, F11R, SYT2, SLC7A3, PHC1P1, SNRPN,
SINHCAF, EPB41L4B, MAL2, MTRNR2L1, RAB25, GCNT2, CBX5, SCN4A, FABP6, NELL2, PAK1, AGO1, RCC2, PIM2, TEX15, ZNF732, MAPK4, RP11-185O21.1, PHC1, SYT6, MYO5C, RP11-255A11.4, TSPAN33, LIG3, OR5AW1P,
LRRC8B, MEX3A, MROH3P, ANAPC1, ZFP42, PLA2G3, PDE7A, SEPTIN3, SPECC1, CALB1, IL17RD, PRKCQ, MTCO3P35, FGFR2, KDM5B, EIF4EBP2, EPB41, OR13H1, BNIP3P22, ZBTB39, MYCN, HMGB3, EP300, IGSF21, CKMT1A,
AASS, VRTN, RP5-862P8.2, ARID3B, MTRNR2L11, SUMO2P2, DCP2, PHB1P2, MRPS18AP1, GABRP, MYCL, ZNF483, CALN1, RBM47, BPTF, SMIM24, ZNF93, SYNE2, ZNF678, LRP8, KCNG3, RESF1, LRRN1, N4BP2, AK4,
CHD8, GRIP1, MBTD1, HSD11B2, RP11-138C24.2, ZMYM2, TUNAR, WFDC6, TUBB2B, KIF21B, RBPMS2, PRKCB, KLHL4, CACNA1B, RP11-365D9.1, B3GNT7, CUX2, AC010975.2, VN1R51P, TOX3, ADAM22, SPRY4, AP000563.2, ANKRD18CP, HSD17B4,
RP11-168P6.2, EPCAM, HCN4, RCOR2, DLG3, DNMT3B, IQGAP2, STK35, MTRNR2L6, NLK, KLHL23, TERF1, ZNF134, CD24, PRRC2C, CHST4, PPM1H, UBN2, FGFBP3, MAP7, C13orf42, KB-1907C4.2, MYSM1, TMEM125, PROSER1,
CORO2A, NLN, UNC13A, DNMT3A, ZNF850, RIMS3, TRIM33, PAICS, TCEAL2, HOMER1, STON2, TICRR, PTPRZ1, RAB3C, EMX1, PLEKHG4B, RAB11FIP4, TCF20, RP11-284L19.1, NASP, SOX13, ROR1, JAKMIP2, CCNJL, XKR7,
IGF2BP3, PTPRD, TMEM151B, PRSS45P, SHANK2, ZNF398, PCDH11X, N4BP3, USP28, LARS1, DENND1C, GPR19, PVALB, UBR5, BRWD3, AMER1, GRPR, HMGB1P23, PLP1, WSCD1, VANGL2, H1-1, QSER1, TESMIN, CBL
